Organism: Homo sapiens
Source: miEAA, miRPathDB WikiPathways mature

microRNAs (45):
- hsa-let-7f-2-3p
- hsa-miR-125a-5p
- hsa-miR-133a-3p
- hsa-miR-135a-5p
- hsa-miR-138-5p
- hsa-miR-139-5p
- hsa-miR-148a-3p
- hsa-miR-152-3p
- hsa-miR-153-3p
- hsa-miR-15a-3p
- hsa-miR-199a-5p
- hsa-miR-200b-3p
- hsa-miR-200c-3p
- hsa-miR-203a-5p
- hsa-miR-208a-3p
- hsa-miR-208b-3p
- hsa-miR-21-3p
- hsa-miR-221-3p
- hsa-miR-224-5p
- hsa-miR-2861
- hsa-miR-3134
- hsa-miR-323a-3p
- hsa-miR-34a-5p
- hsa-miR-370-3p
- hsa-miR-4254
- hsa-miR-429
- hsa-miR-448
- hsa-miR-451a
- hsa-miR-452-5p
- hsa-miR-4676-3p
- hsa-miR-499a-5p
- hsa-miR-515-3p
- hsa-miR-519e-3p
- hsa-miR-542-3p
- hsa-miR-5572
- hsa-miR-582-5p
- hsa-miR-6076
- hsa-miR-615-5p
- hsa-miR-6797-3p
- hsa-miR-6798-5p
- hsa-miR-6866-5p
- hsa-miR-6886-3p
- hsa-miR-708-5p
- hsa-miR-892c-3p
- hsa-miR-96-5p

microRNA set: Oxidative Damage
